Seh1-associated complex
Caenorhabditis elegans, Gene Ontology annotations

A GTPase-activating protein (GAP) complex that regulates TORC1 signaling by interacting with the Rag GTPase. In S. cerevisiae the complex contains Seh1p, Sec13p, Npr2p, Npr3p, Iml1p, Mtc5p, Rtc1p, and Sea4p.

Identifier: GO:0035859
Synonyms: GATOR complex; SEA complex
Parent terms: is a protein-containing complex
Child terms with annotated genes: GATOR1 complex (2)
Aspect: cellular component
Evidence codes: IBA biological aspect of ancestor; IEA electronic annotation

Genes annotated directly (2):
- Y32H12A.8 (WDR59/RTC1-like RING zinc finger domain-containing protein): part of, IEA
- npp-18 (Nucleoporin SEH1): part of, IBA

Further genes annotated to more specific terms (2):
- nprl-3 (GATOR complex protein NPRL3)
- nprl-2 (Nitrogen permease regulator 2)
